Transcription factor: YY1 (YY1 transcription factor) (part 4 of 9)
Species: Homo sapiens
Database: UniBind robust binding sites
Method: ChIP-seq peaks with a well-placed motif match, within 1000 bases of a transcription start site; from most of the collection's experiments

Genes with a site, most supported first, continued:
SEMA3G, PBRM1, THOC7, TMF1, FAM86DP, LINC02018, RIOX2, DCBLD2, AC091212.1, TOMM70, LNP1, LINC01990, NECTIN3, ENSG00000242242, CD200, ZBTB20, NDUFB4, PARP14, ZNF148, ENSG00000289324, HMCES, AC137695.3, NPHP3, NPHP3-AS1, NPHP3-ACAD11,
PPP2R3A, COPB2, COPB2-DT, ATP1B3, ATR, PCOLCE2, DIPK2A, SIAH2, ENSG00000289005, IL12A, NMD3, AC069243.1, MECOM, ZMAT3, SOX2-OT, MCF2L2, PARL, RPSAP31, ENSG00000283765, ABCC5, POLR2H, SENP2, TPRG1, ENSG00000234076, HES1,
TNK2, BDH1, DGKQ, NICOL1, ASPNAT, SLC75A1, AFAP1, LOC389199, WDR1, ENSG00000289865, CPEB2-DT, LAP3, SEL1L3, LIMCH1, SCFD2, ENSG00000279464, FRAS1, ENOPH1, HPSE, ENSG00000250546, ENSG00000248740, SEC24B, SEC24B-AS1, PLA2G12A, ELOVL6,
ZGRF1, LARP7, AFG2A, ANKRD50, MFSD8, ABHD18, ENSG00000288785, ELMOD2, RNF150, ENSG00000245112, PALLD, CBR4, ENSG00000251445, SH3RF1, HAND2, FBXO8, CEP44, LINC01098, IRF2, AC099343.2, CENPU, ACSL1, CYP4V2, FLJ38576, FAT1,
ENSG00000286388, ENSG00000188002, SDHAP3, MED10, ENSG00000287031, TENT4A, DAP, ANKH, ENSG00000272057, ENSG00000250247, ZNF622, ENSG00000289112, NUP155, GDNF, LINC02118, PDE4D, ERCC8, NDUFAF2, KIF2A, ENSG00000288643, ERBIN, MAP1B, FCHO2, ENSG00000272081, ENSG00000251604,
F2RL1, ENSG00000289924, WDR41, LHFPL2, MSH3, DHFR, ATG10, ENSG00000250362, CAST, RGMB, FNIP1, ENSG00000273217, ENSG00000279584, P4HA2, SLC22A5, MIR3936HG, LINC02863, KIF3A, AFF4, AFF4-DT, CDKL3, UBE2B, ENSG00000273345, LINC01843, C5orf24,
MACROH2A1, FAM13B, ENSG00000246323, ENSG00000120709, CDC25C, ENSG00000289267, HBEGF, VTRNA1-3, PCDHGA4, GNPDA1, KCTD16, PRELID2, ZNF300P1, GM2A, GEMIN5, ADAM19, ENSG00000279204, HMMR, NUDCD2, ENSG00000253978, SPDL1, INSYN2B, RANBP17, ENSG00000275038, STK10,
STC2, CPLX2, CDHR2, MXD3, GRK6, ZNF354A, MGAT4B, MRNIP, MRNIP-DT, ZFP62, TRIM7, ENSG00000216307, ENSG00000237716, SLC35B3, ENSG00000285219, THAP12P5, CD83, ENSG00000234261, ENSG00000229931, ENSG00000272269, NUP153, AL512380.2, H4C3, H1-4, ENSG00000291338,
ENSG00000289117, H2BC5, SCAND3, LINC00533, ENSG00000237775, PSORS1C1, APOM, BAG6, ABHD16A, FKBPL, GPSM3, SYNGAP1, ILRUN, ILRUN-AS1, MAPK13, MDGA1, KCNK5, KIF6, USP49, CUL7, EFHC1, LCA5, PRDM1, ATG5, ENSG00000272476,
SLC16A10, DCBLD1, TPD52L1, AKAP7, MED23, ENPP3, SLC18B1, RPS12, ENSG00000223586, MAP3K5, PEX7, TNFAIP3, NUP43, PCMT1, LRP11, RAET1E-AS1, MTHFD1L, AKAP12, CNKSR3, LOC101928868, ENSG00000288520, ZDHHC14, AL117344.2, SERAC1, GTF2H5,
ENSG00000270419, ENSG00000249141, AFDN, LINC00574, TBP, AC073957.1, GPR146, ZNF890P, ENSG00000290091, FSCN1, AC007128.2, TMEM106B, ETV1, CDCA7L, RPS2P32, CCDC126, OSBPL3, SPMIP4, HOXA-AS3, SCRN1, NOD1, ENSG00000287249, DPY19L1, TRGV7, COA1,
URGCP, URGCP-MRPS24, DDX56, UPP1, VOPP1, RABGEF1, AC027644.3, TYW1, ABHD11, TMEM60, GNAI1, DBF4, SLC25A40, FZD1, CDK6, SGCE, PEG10, PDAP1, BUD31, ZNF655, AGFG2, ACHE, IFT22, ENSG00000278586, FBXL13,
MDFIC, TSPAN12, NDUFA5, GCC1, SMO, STRIP2, TMEM209, BPGM, SLC37A3, AGK, AGK-DT, FAM131B-AS2, ZYX, SMARCD3, GALNT11, Metazoa_SRP, INSIG1, INSIG1-DT, CNPY1, DNAJB6, ENSG00000248538, FDFT1, ENSG00000245281, SLC39A14, AC037459.3,
C8orf58, TNFRSF10D, AC107373.3, KIF13B, ENSG00000285601, TTI2, SNORD13, PLPP5, AC103724.3, SLC20A2, SMIM19, ENSG00000254348, MCM4, AC068389.2, GGH, MTFR1, PDE7A, ENSG00000272192, ZBTB10, AC009812.1, CA2, ENSG00000253549, CPNE3, TMEM64, CCNE2,
CPQ, VPS13B, VPS13B-DT, COX6C, AC105328.1, RNF19A, ZNF706, KLF10, AZIN1, FZD6, LOC105369147, TRPS1, MED30, ENSG00000229140, ENSG00000253720, DNAAF11, NDRG1, TRAPPC9, DENND3, DENND3-AS1, MAFA, MROH6, ENSG00000255050, SACK1H, SCRIB,
GRINA, EXOSC4, AC109322.1, ENSG00000290230, HGH1, SCRT1, SLC33A2, RECQL4, LRRC14, ZNF251, ZNF250, KANK1, PUM3, ENSG00000289552, AK3, AL353151.2, PLGRKT, DMAC1, MIR31HG, MTAP, ENSG00000264545, DMRTA1, MOB3B, ENSG00000285103, LINGO2,
AL162388.2, RIGI, APTX, DNAJA1, ATOSB, LOC101926948, TPM2, RNF38, GRHPR, DCAF10, SHB, FXN, ENSG00000285130, SMC5, ENSG00000268364, TRPM6, C9orf40, ENSG00000203321, RNU6-1228P, PCA3, TLE4, SECISBP2, ENSG00000285907, DIRAS2, CARD19,
LOC101927993, NINJ1, PTPDC1, HABP4, NANS, LOC102724684, FKTN, FKTN-AS1, ZNF462, TXN, UGCG, RGS3, COL27A1, TEX48, ASTN2, TRAF1, RBM18, MRRF, RPL35, ARPC5L, EEIG1, SLC27A4, ODF2, ENSG00000204055, LINC01503,
FAM78A, RAPGEF1, CACFD1, VAV2, ENSG00000273249, LOC107987142, SNAPC4, NOTCH1, NALT1, MIR4674, AGPAT2, CLIC3, TMEM203, NDOR1, RNF224, TOR4A, MRPL41, AKAP17A, TBL1X, HCCS, HCCS-DT, GEMIN8, PHKA2, ENSG00000286724, POLA1,
RPGR, MED14, ENSG00000234636, GLOD5, HDAC6, USP27X-DT, USP27X, ARHGEF9, ENSG00000277922, FAM133A, NAP1L3, ARMCX1, GPRASP3, TCEAL8, ACSL4, ENSG00000289365, SSU72P1, LINC01285, SOWAHD, LAMP2, OCRL, RAP2C, RAP2C-AS1, FMR1, FMR1-AS1,
ENSG00000274086, IDS, PLXNB3, ARHGAP4, FLNA, EMD, SNORA70, DNASE1L1, TAFAZZIN, HES4, ISG15, ENSG00000217801, AL645608.8, C1orf159, ACAP3, ENSG00000238164, KCNAB2, ENSG00000226944, RNF207, ACOT7, AL031848.2, Z98884.1, PARK7, GPR157, MIR34AHG,
LNCTAM34A, SLC25A33, PIK3CD, PLEKHM2, ENSG00000291077, SLC66A1, AKR7A2, MICOS10, MICOS10-DT, ENSG00000158747, ENSG00000270136, PINK1, MIR6084, LINC00339, LINC01635, ENSG00000289694, MIR4253, PITHD1, RCAN3AS, RUNX3, MIR3917, ZNF593, C1orf232, CNKSR1, ENSG00000290006,
ZDHHC18, WDTC1, ENSG00000224311, GPR3, AL445490.1, IFI6, XKR8, AL512288.1, SESN2, AL360012.1, RNU11, GMEB1, YTHDF2, PTPRU, MATN1-AS1, HCRTR1, AZIN2, TRIM62, MAP7D1, AL596257.1, RRAGC, RRAGC-DT, NDUFS5, PABPC4, CAP1,
COL9A2, HIVEP3, MED8, SZT2, IPO13, ENSG00000288573, CCDC24, PLK3, POMGNT1, DMBX1, TAL1, RPL21P25, TXNDC12, ZFYVE9, SCP2, DMRTB1, DOCK7, DOCK7-DT, LINC00466, PGM1, PDE4B, ENSG00000238139, GADD45A, NEXN-AS1, ENSG00000271576,
CTBS, ENSG00000284882, MCOLN3, AC092807.3, ARHGAP29, ALG14, DPYD, SLC35A3, AC118553.1, ENSG00000283761, THAP3P1, HENMT1, AL160171.1, CLCC1, TMEM167B, TMEM167B-DT, SARS1, CELSR2, KCNC4, WNT2B, PPM1J, ENSG00000261595, OLFML3, TRIM45, REG4,
ENSG00000290121, RNVU1-2A, PEX11B, GNRHR2, LIX1L, PRPF3, S100A16, DENND4B, ENSG00000289935, CRTC2, AL358472.3, RNU6-239P, KCNN3, IQGAP3, DUSP23, TAGLN2, PIGM, MIR5187, ENSG00000289141, AL831711.1, ENSG00000285622, GAS5, ZBTB37, RASAL2, RASAL2-AS1,
SOAT1, IER5, ENSG00000289589, LAMC1, RGL1, RO60, UCHL5, ZBTB41, ENSG00000290127, DENND1B, LHX9, KIF14, PHLDA3, NAV1, BTG2, BTG2-DT, ENSG00000271680, ENSG00000203709, LINC02608, PTPN14, CENPF, GPATCH2, SPATA17, MTARC1, ENSG00000286231,
DUSP10, WDR26, DNAH14, LOC102723834, STUM, H2BC27P, ENSG00000279306, FAM89A, COA6, COA6-AS1, TARBP1, LOC124900421, TOMM20, HEATR1, OPN3, CHML, AL133390.1, AKT3, ZBTB18, ENSG00000289055, ZNF496-DT, ZNF672, ZNF692, ZNF692-DT, LARP4B-DT,
PFKP, PITRM1, TASOR2, ANKRD16, FBH1, ENSG00000232807, PROSER2, CCDC3, OPTN, ENSG00000289266, ENSG00000203414, PRPF18, FAM107B, RSU1, LOC105376435, ARMC3, ARHGAP21, MAP3K8, ENSG00000289874, ZNF438, CCDC7, ENSG00000286409, ZNF248, ENSG00000236514, RASSF4,
TMEM72-AS1, AL353801.3, ZNF22-AS1, ZNF22, ZFAND4, MAPK8, ASAH2B, AL589794.2, IPMK, ANK3, ENSG00000289834, LOC124902439, SRGN, SUPV3L1, FAM241B, VSIR, ECD, FAM149B1, ENSG00000288559, MRPS16, ENSG00000227540, BMS1P4-AGAP5, GLUD1P3, BMS1P4, ENSG00000290737,
DUSP13B, COMTD1, LRMDA, AC010997.2, KCNMA1, ZMIZ1, PPIF, PRXL2A, MINPP1, ENSG00000286445, STAMBPL1, ENSG00000224851, PCGF5, HHEX, CYP26A1, PIK3AP1, AL355490.2, ANKRD2, GOT1, GOT1-DT, PDZD7, KCNIP2, ENSG00000289744, LOC102724351, GSTO1,
ADD3-AS1, ADD3, FHIP2A, NANOS1, SFXN4, RGS10, ENSG00000234569, WDR11, WDR11-DT, TACC2, FAM24B, C10orf88B, C10orf88, CHST15, CTBP2, B4GALNT4, LOC124906938, LRRC56, LMNTD2, PHRF1, AP006621.1, MUC6, DUSP8, CTSD, AC068580.1,
ENSG00000250644, CD81, CD81-AS1, FAM86GP, LMO1, STK33, TRIM66, RPL27A, DENND5A, AC124276.1, PARVA, INSC, SERGEF, LDHA, ZDHHC13, QSER1, CD59, LMO2, LOC101929918, CD44, CD44-DT, FJX1, API5, ALKBH3, ENSG00000246250,
CD82, CREB3L1, DDB2, MADD, SLC43A3, LINC02739, OR10Y1P, TMEM132A, ENSG00000255432, SPINDOC, PRDX5, TRMT112, MAP4K2, MEN1, ARL2, ARL2-SNX15, RNU2-23P, SLC25A45, FAUP4, ENSG00000290026, ENSG00000289339, AP5B1, BANF1, EIF1AD, B4GAT1-DT,
SSH3, GSTP1, NUDT8, CHKA, ENSG00000255236, PPFIA1, ENSG00000289074, NADSYN1, PLEKHB1, NEU3, AP001972.4, DGAT2, DGAT2-DT, AP003031.1, THAP12, GVQW3, FZD4, FZD4-DT, SLC36A4, CFAP300, BIRC2, ENSG00000288833, RAB39A, DLAT, ANKK1,
REXO2, ENSG00000255422, USP2, TLCD5, GRIK4, TBCEL, ZNF202, ENSG00000290080, STT3A, GSEC, ZBTB44-DT, ZBTB44, ACAD8, THYN1, KDM5A, FKBP4, ITFG2-AS1, CCND2-AS1, ENSG00000290063, FERRY3, RAD51AP1, ENSG00000272921, LTBR, IFFO1, SLC2A3,
ENSG00000255790, GPRC5A, PTPRO, MGST1, AC087239.1, ENSG00000289928, ITPR2, AC022364.1, AC010198.1, FGD4, ALG10, AC006197.2, PUS7L, IRAK4, PCED1B-AS1, CCNT1, COX14, AC074032.1, CSRNP2, DAZAP2, ATG101, KRT8, KRT18, HOXC6, OR10AE3P,
SUOX, ERBB3, ESYT1, AC034102.6, ANKRD52, CS, ENSG00000257303, PRIM1, ZBTB39, STAT6, COXFA4L2, DDIT3, LOC128125814, B4GALNT1, CYP27B1, DPY19L2, KICS2, ENSG00000243024, ENSG00000280181, GNS, ENSG00000288591, ENSG00000213344, FAABTP, CAPS2, GLIPR1L1,
AC121761.2, ENSG00000270344, EEA1, ENSG00000257252, TMCC3, ENSG00000257489, GOLGA2P5, AC079174.1, TCP11L2, ENSG00000257221, SSH1, AC007637.1, GLTP, AC007834.1, ENSG00000289311, GPN3, FAM216A, PHETA1, SH2B3, ALDH2, LINC01234, TBX3-AS1, HRK, RFC5, SUDS3,
LOC124903031, MSI1, ENSG00000239881, SRSF9, NRAV, RNF10, LOC128071547, LOC124903037, PXMP2, POLE, ENSG00000256632, GOLGA3, ZNF891, GJA3, RASL11A, POMP, ENSG00000289569, FOXO1, NUDT15, AL137060.3, CKAP2, CKAP2-DT, TBC1D4, LMO7, OBI1,
DNAJC3-DT, ENSG00000203441, FGF14, IRS2, PRECSIT, ENSG00000274922, ATP11A, ADPRHL1, RASA3, ENSG00000258863, SALL2, DAD1, REC8, TM9SF1, ENSG00000288820, SDR39U1, ENSG00000258744, G2E3, RNU6-7, AL161665.2, RNU6-8, EAPP, SRP54, ENSG00000258704, BRMS1L,
AL162311.3, FANCM, MIS18BP1, AL139099.1, TXNDC16, GPR137C, DDHD1, DDHD1-DT, CDKN3, AL355834.2, L3HYPDH, ZBTB25, ZBTB1, DCAF5, AL359317.1, SUSD6, DCAF4, ENSG00000133961, MIR4505, MIDEAS-AS1, RPS6KL1, ZC2HC1C, JDP2, ANGEL1, ENSG00000284959,
AL136040.2, SEL1L, ZC3H14, NRDE2, GPR68, ATXN3, AL132642.1, PPP4R4, LOC124903372, ENSG00000259084, ENSG00000275033, BCL11B, AL160313.1, EML1, CINP, TECPR2, MIR4309, TRAF3, CKB, ZFYVE21, XRCC3, KIF26A, ENSG00000258748, LINC02280, ZBTB42,
BTBD6, SLC12A6, GOLGA8B, AC078909.1, RASGRP1, ENSG00000259580, PLCB2, SLC30A4, ENSG00000179362, ENSG00000273674, BNIP2, ENSG00000259564, PIF1, IGDCC3, DPP8, GLCE, KIF23, KIF23-AS1, AC090826.2, AC100835.1, CLK3, EDC3, CSK, SCAMP2, RPP25,
ENSG00000275645, ENSG00000246877, ISL2, IDH3A, CHRNA5, ARNT2, ARNT2-DT, ABHD17C, ENSG00000259692, MEX3B, EFL1, AP3B2, MFGE8, AC133637.2, BLM, CRTC3-AS1, FURIN, UNC45A, ENSG00000258384, ENSG00000251209, AC024651.2, ARRDC4, LINC02351, ENSG00000259424, SYNM,
ENSG00000259475, TTC23, LRRC28, PGAP6, PIGQ, Z97653.1, RPUSD1, CHTF18, BAIAP3, RNPS1, ENSG00000260778, CCNF, TBC1D24, KREMEN2, PKMYT1, AC004233.1, TNFRSF12A, CLDN6, ZNF213-AS1, AJ003147.1, ZNF200, LINC00921, ENSG00000290183, ZNF597, TFAP4,
CORO7-PAM16, CORO7, HMOX2, NMRAL1, MGRN1, CARHSP1-DT, EMP2, CLEC16A, ITPRIPL2, ENSG00000261427, REXO5, EEF2K, CDR2, CDR2-DT, ZKSCAN2, ZKSCAN2-DT, NSMCE1, NSMCE1-DT, SGF29, AC020765.2, QPRT, AC009133.2, ENSG00000280607, CDIPT, CDIPTOSP,
AC120114.2, ASPHD1, ALDOA, AC093512.1, PPP4C, TBX6, ZNF768, ENSG00000278922, BCL7C, MIR762, CTF1, STX4, AC135050.1, ZNF646, CLUHP3, ENSG00000260782, ABCC12, ZNF423, ENSG00000260249, ENSG00000245694, AMFR, MT1X, ENSG00000259827, NLRC5, KIFC3,
MMP15, GOT2, ENSG00000245768, RRAD, CES3, PLA2G15, VPS4A, NQO1-DT, DDX19A, DDX19A-DT, TAT-AS1, PHLPP2, RFWD3, TMPOP2, VAT1L, DYNLRB2, ENSG00000259867, GCSH, ENSG00000260643, ENSG00000284512, MLYCD, COTL1, ZFPM1, ENSG00000198211, DBNDD1,
URAHP, LIAT1, LOC105371430, MIR22HG, RPA1, SMYD4, AC099684.3, RTN4RL1, RAP1GAP2, ATP2A3, AC118754.2, MINK1, ENO3, INCA1, ZNF232, NLRP1, LOC122526780, TXNDC17, KIAA0753, TNK1, NLGN2, TNFSF12, TNFSF12-TNFSF13, ENSG00000288748, ENSG00000288929,
RNF227, BORCS6, USP43, AC118755.2, ENSG00000251537, AC005324.5, CENPV, MPRIP, FLCN, ENSG00000264187, MED9, AC087164.1, LLGL1, EPN2, SPECC1, TRAF4, DHRS13, MYO18A, GIT1, SSH2, EFCAB5, BLMH, AP2B1, RPL23, SNORA21,
STARD3, CDC6, SMARCE1, AC073508.3, KRT10-AS1, KCNH4, PLEKHH3, BECN1, PSME3, MIR6781, IFI35, VAT1, MPP3, ENSG00000288877, ENSG00000233483, AC068234.3, TBKBP1, PNPO, ENSG00000234494, HOXB-AS1, HOXB9, AC002401.4, COL1A1, ENSG00000249406, NME1-NME2,
NME1, COX11, STXBP4, C17orf67, MRPS23, MIR142, MIR142HG, MIR21, NACA2, INTS2, TLK2, LOC107985020, LIMD2, STRADA, PRR29, SMURF2, RGS9, CEP112, ARSG, PRO1804, SOX9, NHERF1, ENSG00000266036, MIR3615, FDXR,
CDR2L, MIF4GD, SLC25A19, MIR3678, MXRA7, TMC6, USP36, CBX8, AC110285.5, AC145207.2, MAFG, GPS1, RFNG, QTGAL, LPIN2, GNAL, PRELID3A, RBBP8, AC090912.1, MIR4741, DSC3, AC017100.1, RMP24, ENSG00000278986, MIR924HG,
PIK3C3, PSTPIP2, ELOA2, IER3IP1, ENSG00000267228, ENSG00000279629, MBD1, AC009271.1, ONECUT2, ZNF532, CCBE1, AC010776.2, BCL2, VPS4B, MBP, RNF126, AC004156.1, AC004528.1, ABCA7, POLR2E, FAM174C, RPS15, PCSK4, REEP6, TCF3,
ABHD17A, LINC01775, TLE6, PIP5K1C, FSD1, SEMA6B, NRTN, ENSG00000289543, SLC25A23, ZNF557, MBD3L3, ARHGEF18, ENSG00000267852, PEX11G, CAMSAP3, RAB11B, RAB11B-AS1, MIR4322, TYK2, KRI1, AP1M2, SLC44A2, CARM1, SMARCA4, ZNF653,
ENSG00000267477, ZNF433-AS1, ENSG00000213297, ZNF625, AC010422.2, GNG14, AC018761.4, AC018761.2, AC092069.1, ENSG00000267519, SLC27A1, MPV17L2, GDF15, KXD1, ENSG00000266904, ZNF56P, ZNF626, ENSG00000269110, ZNF493, LINC01224, LINC02987, PDCD5, RGS9BP, CEP89, FAAP24,
ZNF599, ZNF30, ENSG00000270876, GRAMD1A, ENSG00000269303, ENSG00000288942, LINC01766, HAUS5, HAUS5-DT, ZNF566, ZNF566-AS1, PPP1R14A, GGN, CAPN12, FBXO27, LRFN1, GMFG, PLEKHG2, COQ8B, ITPKC, CYP2S1, PAFAH1B3, PRR19, ENSG00000213904, IRGQ,
ZNF45, ZNF230, ZNF230-DT, ZNF224, CEACAM16-AS1, BCAM, ENSG00000267282, GEMIN7, PPM1N, ENSG00000267395, MYPOP, PPP5D1P, DACT3, PRKD2, MIR3190, MIR3191, DHX34, ENSG00000288827, FUT1, DKKL1, PTOV1-AS1, VRK3, ZNF473, JOSD2, ENSG00000267905,
ZNF816, ZNF816-ZNF321P, PPP1R12C, DNAAF3, LOC124904795, SYT5, ZNF805, ENSG00000268750, ZBTB45, KLF11, ODC1, ENSG00000257135, PDIA6, AC012073.1, KIF3C, ZNF512, ENSG00000259080, TRMT61B, DPY30, ENSG00000288937, LTBP1, EIF2AK2, CDC42EP3, COX7A2L, AC093702.1,
SRBD1, MSH6, REL, REL-DT, MEIS1-AS2, C1D, AC017083.1, PCYOX1, ADD2, VAX2, ENSG00000277764, TEX261, LOC105374796, ENSG00000258881, PRADC1, AC073046.1, SLC4A5, C2orf81, WDR54, ENSG00000159239, MOGS, AC005041.5, LOC102724497, AC106874.1, TGOLN2,
ENSG00000290110, USP39, ST3GAL5, IMMT, AC009309.1, ENSG00000232508, ZNF892, ENSG00000289370, NEURL3, ARID5A, VWA3B, TXNDC9, EIF5B, TSLIG2, ENSG00000272994, UXS1, BUB1, LOC105373554, ACOXL-AS1, FBLN7, PAX8-AS1, CFAP221, CLASP1, NIFK-AS1, LIMS2,
MCM6, TEX41, RND3, FMNL2, RPRM, LINC01876, ACVR1C, PKP4, CCDC148, BAZ2B, PSMD14, PHOSPHO2, CFAP210, ENSG00000234350, DCAF17, METTL8, RAPGEF4, RAPGEF4-AS1, MAP3K20, AC010894.3, DNAJC10, FAM171B, NABP1, ENSG00000288900, SLC39A10,
ANKRD44, ENSG00000225979, MOB4, C2orf69, LOC101927687, PPIL3, NIF3L1, NDUFB3, HYCC2, AC069148.1, ENSG00000289490, INO80D, ENSG00000277502, AC007879.2, FZD5, BARD1, MREG, SMARCAL1, ENSG00000235042, TNS1, TMBIM1, BCS1L, ZNF142, CNPPD1, ABCB6,
AC053503.5, CHPF, TMEM198, IRS1, AC010735.2, COPS7B, GBX2-AS1, GBX2, PER2, ENSG00000283635, GPC1, AL034548.1, C20orf96, NRSN2-AS1, NRSN2, TMEM74B, ENSG00000274269, SNRPB, DDRGK1, SLC4A11, AL109976.1, PAK5, AL050403.2, DSTN, LOC124904963,
ACSS1, FRG1CP, ENSG00000291100, HM13-IT1, TPX2, ENSG00000289492, PDRG1, POFUT1, PLAGL2, NOL4L, AL035420.3, DLGAP4-AS1, DSN1, MTCL2, TGM2, MAFB, MYBL2, PKIG, STK4, RNU6ATAC38P, UBE2C, AL161937.1, LINC01273, BCAS4, ZFP64,
MIMS2, ENSG00000218018, PMEPA1, ENSG00000225806, SLCO4A1, OGFR, TCFL5, SOX18, MIR99AHG, CXADR, C21orf91, ENSG00000233480, ENSG00000159216, CBR3-AS1, DOP1B, ENSG00000288266, GET1-SH3BGR, ENSG00000227702, C2CD2, RSPH1, RSPH1-DT, AP001053.1, CSTB, POFUT2, ENSG00000223768,
ENSG00000288842, ADA2, ENSG00000229492, MICAL3, RTN4R, KLHL22, YPEL1, ENSG00000233720, IGLV3-32, RSPH14, BCR, BCRP8, SNRPD3, GUCD1, GGT1, HSCB, KREMEN1, MTFP1, SEC14L4, GAL3ST1, Z82244.1, MB, MIR6819, MYH9, EIF3D,
MPST, PDXP-DT, PDXP, LGALS1, ENSG00000100101, NOL12, POLR2F, C22orf23, TMEM184B, APOBEC3C, ENSG00000284554, POLR3H, TNFRSF13C, NAGA, Z99716.2, PACSIN2, PRR5, ARHGAP8, KIAA0930, LOC730668, ENSG00000235159, TBC1D22A, TRCR1, TYMP, TRNT1,
LOC124906209, BHLHE40-AS1, ENSG00000224082, MTMR14, AC022007.1, IRAK2, GHRLOS, ENSG00000287964, TAMM41, TSEN2, MKRN2, ENSG00000290044, SH3BP5, TBC1D5, LOC105376975, MIR4442, OXSM, RBMS3, RBMS3-AS3, DCLK3, CTDSPL, ENSG00000290076, PLCD1, SLC25A38, AC104850.2,
ZNF620, TRAK1, SS18L2, ENSG00000289558, NKTR, SNRK, MIR138-1, TCAIM, AC104187.1, PLXNB1, SLC26A6, C3orf62, GPX1, INKA1, LINC03143, HYAL3, NAA80, TUSC2, RASSF1, ACY1, ENSG00000285685, PPM1M, AC097015.1, ENSG00000174840, AC092418.2,
KCTD6, AC116036.2, EOGT, SHQ1, PDZRN3, LOC128031834, C3orf38, CRYBG3, ENSG00000282527, AC078828.1, TRMT10C, LINC00636, CIP2A, DZIP3, DPPA4, ENSG00000289358, TMPRSS7, SLC35A5, ATG3, USF3, GRAMD1C, TIGIT, AC026341.1, ENSG00000288896, AC092468.1,
ARHGAP31-AS1, TIMMDC1, ENSG00000272662, GPR156, ILDR1, SEC22A, ADCY5, KALRN, ABTB1, GATA2, CPNE4, LOC102724019, DZIP1L, LOC124906339, PLSCR4P1, PLSCR1, ENSG00000289885, AC117394.2, RAP2B, LINC00886, LEKR1, LINC02029, LINC00881, ENSG00000289409, IQCJ-SCHIP1,
SCHIP1, IL12A-AS1, C3orf80, SERPINI1, ENSG00000206120, EIF5A2, AC061708.1, PLD1, ZNF639, TTC14, TTC14-DT, DNAJC19, AC125613.1, FAM131A, CLCN2, C3orf70, BCL6, ENSG00000289331, P3H2, P3H2-AS1, CCDC50, ENSG00000289385, LOC124909475, MELTF-AS1, ENSG00000251535,
IDUA, SLC26A1, FGFRL1, UVSSA, SLBP, SH3BP2, BOD1L1, MIR5091, CPEB2, PROM1, PACRGL, ENSG00000289201, CCDC149, LINC02506, AC079772.1, ENSG00000248215, KLF3, ENSG00000231160, WDR19, ENSG00000249207, RHOH, RBM47, GNPDA2, COMMD8, LOC107986277,
FRYL, CLOCK, ENSG00000272969, EXOC1, POLR2B, LOC105377261, GRSF1, NAAA, CCNG2, BMP2K, BMP2K-DT, PRDM8, COQ2, ABRAXAS1, GPAT3, KLHL8, PYURF, PIGY, PIGY-DT, PPP3CA, PPP3CA-DT, BDH2, CYP2U1-AS1, CAMK2D, PRDM5,
ANXA5, BBS7, BBS7-DT, BLTP1, LINC02615, AC078850.2, TBC1D9, ENSG00000273472, PLRG1, FAM218A, NEK1, AADAT, SAP30-DT, SAP30, SLC25A4, AHRR, BRD9, TRIP13, ICE1, ICE1-DT, LINC02236, LINC02213, DNAH5, OTULINL, RETREG1,
RETREG1-AS1, AC022113.1, BASP1, BASP1-AS1, ENSG00000248693, NPR3, AC025754.1, TTC23L, TTC23L-AS1, SKP2, LMBRD2, LIFR, LIFR-AS1, AC008875.1, PELO-AS1, MOCS2, MOCS2-DT, LINC02105, ARL15, ENSG00000288957, GPX8, MCIDAS, ENSG00000248727, PLK2, CCNB1,
AC010273.2, ANKRA2, UTP15, ANKRD31, HMGCR, AC008897.2, IQGAP2, ARSB, SERINC5, ENSG00000288741, FAM151B, FAM151B-DT, RPS23, AC010595.1, TMEM161B, TMEM161B-DT, ADGRV1, ARRDC3, ERAP1, LNPEP, PAM, ENSG00000251026, SLC25A46, ENSG00000224032, SNORA13,
FEM1C, TMED7, TMED7-TICAM2, CDO1, SRFBP1, ENSG00000248752, MARCHF3, HINT1, ACSL6-AS1, VDAC1, AC008608.2, SKP1, AC026691.1, TGFBI, SIL1, ENSG00000280987, SNHG4, CXXC5, AC008667.1, AC008438.2, PCDHB5, PCDHGC3, DIAPH1, ENSG00000228737, RELL2,
HDAC3, PCDH1, ENSG00000287726, DPYSL3, ABLIM3, CCDC69, AC011374.1, ATOX1, G3BP1, PTTG1, WWC1, FGF18, ENSG00000289170, NSG2, KIAA1191, ARL10, DBN1, TBC1D9B, MGAT1, ENSG00000280161, SERPINB6, LINC02525, ECI2, AL136309.4, ECI2-DT,
AL031123.2, SSR1, SYCP2L, ELOVL2, ELOVL2-AS1, EDN1, ATXN1, MBOAT1, ENSG00000227803, H3C2, H2AC4, H2AC8, H4C9, ENSG00000290032, GPR89P, H2AC13, H3C12, ZKSCAN4, LINC01623, POLR1H, POLR1HASP, ENSG00000278773, TRIM26, HCG18, TRIM39,
ENSG00000229068, TCF19, LINC01149, C6orf47, DDAH2, TAP2, ENSG00000250264, ENSG00000234515, B3GALT4, RGL2, ENSG00000289100, ITPR3, RPS10, RPS10-NUDT3, FKBP5, ARMC12, ENSG00000232909, BTBD9, FOXP4, BYSL, MED20, ENSG00000288721, TTBK1, DLK2, XPO5,
POLH, VEGFA, AL136131.3, SLC29A1, CDC5L, RCAN2, RCAN2-DT, CENPQ, MMUT, KIAA1586, RAB23, KHDC1, MYO6, MEI4, SH3BGRL2, TTK, TPBG, TBX18, HTR1E, ORC3, RARS2, RNGTT, ENSG00000289931, PNRC1, PNRC1-DT,
GPR63, ENSG00000287044, TRAF3IP2, TRAPPC3L, CALHM5, MAN1A1, AL078600.1, NCOA7-AS1, MOXD1, SNORD101, ENSG00000237499, ARFGEF3, HEBP2, ENSG00000215878, ABRACL, EPM2A, AL023806.1, ENSG00000289851, STXBP5-AS1, PLEKHG1, AL450344.3, DCPH1, SYNJ2, LINC02901, PACRG,
PRKN, QKI, SFT2D1, LOC100289495, ENSG00000226445, LOC105375118, PDGFA-DT, ADAP1, ELFN1, RNF216, AIMP2, PMS2, CYTH3, ZDHHC4, GLCCI1, ARL4A, KLHL7, ENSG00000230658, ENSG00000288962, LINC02981, ENSG00000253552, HOXA5, AC007036.2, HERPUD2, HERPUD2-AS1,
EPDR1, ENSG00000231916, ENSG00000233854, FASTKD4, FIGNL1, ENSG00000290114, VSTM2A, MRPS17, ASL, RABGEF1P1, KCTD7, ENSG00000284461, TMEM120A, SRRM3, ZP3, AC004921.2, RPL13AP17, ADAM22, SEM1, BAIAP2L1, TRRAP, ENSG00000272647, AC073842.1, TRAPPC14, PPP1R35,
PPP1R35-AS1, ENSG00000232445, SRPK2, CBLL1, CBLL1-AS1, CAV2, IQUB, ENSG00000289345, ZNF800, ARF5, SND1, ENSG00000240790, CALU, AHCYL2, LOC105375501, CEP41, COPG2, AC234644.2, KLF14, CALD1, CYREN, STRA8, DGKI, ENSG00000289438, MRPS33,
TMEM178B, AC006974.2, ZNF783, ACTR3C, LRRC61, REPIN1, AOC1, AGAP3, AC005486.1, PAXIP1, PAXIP1-DT, LMBR1, CTSB, CCAR2, CHMP7, CLU, GSR, ENSG00000247134, ZNF703, IKBKB, IKBKB-DT, HGSNAT, ENSG00000234713, MRPL15, XKR4,
TOX-DT, TOX, CHD7, CLVS1, ZFHX4, PEX2, ENSG00000288756, ZC2HC1A, ENSG00000286675, CHMP4C, SNX16, PDP1, MIR378D2HG, MIR378D2, MTERF3, PTDSS1, NIPAL2, SPAG1, GRHL2, GRHL2-DT, ENSG00000289048, ENSG00000253633, ENSG00000253320, MAL2, CASC11,
MYC, MIR1207, LOC124902027, PHF20L1, AC083843.2, KHDRBS3, PTP4A3, ZFP41, ENSG00000264668, GLI4, GSDMD, LOC100310756, IQANK1, MIR4664, PARP10, OPLAH, KIFC2, PPP1R16A, RN7SL395P, C8orf33, PLPP6, BRD10, MIR4665, NFIB, ENSG00000237137,
ZDHHC21, PSIP1, HAUS6, CDKN2A, CDKN2B-AS1, DCAF12, SIGMAR1, CCDC107, RMRP, AL512604.3, EBLN3P, ENSG00000255872, PABIR1, CEMIP2, NMRK1, OSTF1, GCNT1, VPS13A, VPS13A-AS1, FRMD3-AS1, DAPK1, NXNL2, ENSG00000289123, ROR2, FGD3,
AL133477.2, TDRD7, AL512590.3, GALNT12, LOC124902229, SEC61B, ALG2, STX17, ENSG00000255145, ENSG00000289987, PTPN3, PALM2AKAP2, HSDL2, SNX30, SNX30-DT, ZNF883, ENSG00000291094, TRIM32, AL513122.2, LHX6, RABGAP1, ENSG00000286718, STRBP, NEK6, ENSG00000289285,
SCAI, LMX1B, LMX1B-DT, ZBTB34, NIBAN2, STXBP1, ST6GALNAC4, BBLN, SPTAN1, LOC101929270, ENSG00000234705, PKN3, ENDOG, SH3GLB2, ENSG00000289933, BARHL1, AK8, SPACA9, RALGDS, SURF4, STKLD1, REXO4, SNHG7, TRAF2, MIR4479,
UAP1L1, BX255925.1, NSMF, ZMYND19, ARRDC1, ENSG00000283411, MT-CO3, MT-ND3, MT-ND4, MT-TG, MT-TR, MT-ND4L, CD99P1, MIR6089, LINC03112, PRKX, ENSG00000285679, PDHA1, SH3KBP1, GK, DMD, ENSG00000289570, ENSG00000288856, CASK, ZNF674-AS1,
ZNF674, JADE3, ENSG00000288759, CDK16, ENSG00000289245, MAGIX, PRICKLE3, APEX2, SPIN4, LOC128031833, EFNB1, LOC105373244, CITED1, CAPZA1P3, BRWD3, LOC124905202, HDX, TSPAN6, ENSG00000223546, RBM41, TSC22D3, PSMD10, ATG4A, STEEP1, RNF113A,
NDUFA1, NKAP, ENSG00000282933, ZBTB33, MEMO1P4, RTL8A, ATP11C, MAGEC2, EOLA2, EOLA2-DT, UBL4A, IKBKG, DDX3Y, AGRN, INTS11, CPTP, AURKAIP1, ATAD3A, FNDC10, ENSG00000286989, CDK11A, ENSG00000227775, SKI, TNFRSF14, CEP104,
DFFB, CHD5, ESPN, PHF13, PER3, SLC45A1, ENSG00000232912, CENPS, CENPS-CORT, AL139424.1, DISP3, MAD2L2, KIAA2013, MIIP, TNFRSF1B, MIR7846, TMEM51, TMEM51-AS1, CASP9, TMEM82, AL355994.3, FAM131C, CROCCP3, TMCO4, CAMK2N1,
ECE1, C1QC, ZNF436, ZNF436-AS1, GALE, IFNLR1, RCAN3, RSRP1, AL031432.3, ENSG00000259984, SH3BGRL3, ENSG00000289452, NUDC, SYTL1, ENSG00000231207, ATP5IF1, ENSG00000290123, SNHG12, SNORA16A, EPB41, TINAGL1, ENSG00000229167, TXLNA, IQCC, ENSG00000224066,
PHC2, TFAP2E, AGO1, COL8A2, TRAPPC3, OSCP1, MIR6732, MYCBP, BMP8A, MFSD2A, EXO5, ENSG00000238287, RIMS3, CITED4, CTPS1, ZNF691, ZNF691-DT, CDC20, CDC20-DT, HYI, HYI-AS1, B4GALT2, TMEM53, ARMH1, LINC01144,
HPDL, MMACHC, CCDC163, LINC00853, ENSG00000225506, SPATA6, AL445685.1, ENSG00000285839, GPX7, ZYG11A, GLIS1, DHCR24, ENSG00000233203, PCSK9, JUN, LINC02777, HSD52, FGGY, LINC01748, ENSG00000236646, WLS, AL359894.1, ENSG00000233008, ODF2L, LINC01140,
ARHGAP29-AS1, F3, ENSG00000288736, TLCD4, TLCD4-RWDD3, RTCA, ENSG00000224616, S1PR1, EEIG2, AL356488.2, SCARNA2, SORT1, GSTM1, CSF1, KCNC4-DT, DENND2D, RAP1A, MOV10, SLC16A1, TENT5C, TENT5C-DT, CHD1L, RNVU1-21, MIR5087, RNVU1-2,
MIR6077, RNVU1-27, PLEKHO1, MRPS21, ADAMTSL4, ENSG00000289457, MINDY1, LYSMD1, ENSG00000163156, VPS72, TUFT1, AL365436.2, CELF3, TDRKH, TDRKH-AS1, S100A4, S100A1, S100A13, NPR1, THBS3, ENSG00000203761, AL139130.1, PEA15, TSTD1, ENSG00000270149,
CFAP126, ENSG00000288670, CD247, GPR161, LINC00626, F5, FIRRM, METTL18, GORAB, GORAB-AS1, RABGAP1L, COP1, ENSG00000236021, C1orf220, AXDND1, ARPC5, GLRX2, ENSG00000227240, KIF21B, AL358473.1, LAD1, AC119427.1, PTPN7, ENSG00000228288, AC098934.4,
LINC01353, SNRPE, ETNK2, ENSG00000226330, LRRN2, DSTYK, SLC41A1, ENSG00000286619, AC244034.2, PFKFB2, LAMB3, UTP25, ENSG00000203706, HHAT, KCNH1, ENSG00000234233, BATF3, KCTD3, EPRS1, C1orf115, HLX, HLX-AS1, AL513314.1, ENSG00000275406, ITPKB,
LOC124904530, WNT9A, MRPL55, OBSCN-AS1, RHOU, TRIM67, SIPA1L2, MAP3K21, LINC01348, SNORA14B, LINC01139, AL359551.1, ENSG00000215802, SDCCAG8, SMYD3, ENSG00000290683, ZNF496, ENSG00000289728, ENSG00000242147, ASB13, PFKFB3-AS1, PRKCQ, PRKCQ-AS1, KIN, ATP5F1C,
ENSG00000289920, MIR548AK, CAMK1D, BEND7, ENSG00000227175, DCLRE1C, FAM171A1, LINC02654, ARL5B, LINC02643, COMMD3, COMMD3-BMI1, ENSG00000286924, OTUD1, AL512603.2, AL359546.1, ARHGAP12, ITGB1, ITGB1-DT, LOC441666, ENSG00000230555, NCOA4, GPRIN2, ARHGAP22, OGDHL,
CDK1, SLC25A16, VPS26A, HK1, ADAMTS14, NUDT13, PLAU, SAMD8, POLR3A, ZMIZ1-AS1, ENSG00000235924, AL844892.2, AL138767.1, PAPSS2, FAS, ACTA2, IFIT3, PANK1, PANK1-AS1, RPL17P34, MYOF, SORBS1, CC2D2B, CCNJ, TLL2,
LOC112268065, FRAT1, FRAT2, ZFYVE27, COX15, CUTC, ENSG00000285932, ERLIN1, MRPL43, TWNK, KAZALD1-DT, KAZALD1, AL133387.1, ELOVL3, FBXL15, DUSP5, RBM20, ADRA2A, ZDHHC6, VTI1A, ABLIM1, LINC03036, INPP5F, LINC02641, OAT,
EDRF1-DT, EDRF1, AL158835.2, BNIP3, ADGRA1, ENSG00000256925, AC136475.3, SIGIRR, RNH1, EPS8L2, CRACR2B, KRTAP5-AS1, KCNQ1, SLC67A1, NUP98, TRIM68, OR51D1, RRP8, ILK, TUB, TMEM9B, ENSG00000254860, IPO7, ENSG00000289518, SBF2-AS1,
LINC02709, DKK3, MICAL2, ENSG00000254791, PDE3B, CALCB, UEVLD, SPTY2D1, E2F8, SVIP, AC006299.1, ARL14EP, ARL14EP-DT, PAX6, EIF3M, PRRG4, CAT, EXT2, ENSG00000255226, LINC02716, LINC02710, ENSG00000254518, SEPTIN7P11, SLC43A1, YPEL4
